Organism: Rattus norvegicus
Source: miEAA, GO Annotations indirect mature

microRNAs (1):
rno-miR-9a-5p

microRNA set: negative regulation of nervous system process (GO:0031645)
